Organism: Homo sapiens
Source: Harmonizome dataset TargetScan Predicted Conserved microRNA Targets
Set type: microRNA
Association: target gene-microRNA associations predicted using conserved miRNA seed sequences
Measurement: association by computational motif search

Genes (412):
CALCR UNC5A TFEC ELOVL2 BNIP2 APPBP2 RAP1GAP2 FAM3C PHF13 VPS26C TCF21 SLC16A4 CRISPLD1 HS6ST3 PCDHA10 PCDHA12 PCDHA13 PCDHA1 PCDHA6 PCDHA7 VPS36 PCDHA4 PCDHA5 PCDHA8 TTC5
PCDHA9 PCDHA11 PCDHA3 NCOA1 PCDHAC2 PCDHAC1 CCNL1 ZCCHC3 LCLAT1 ABCD3 RBFOX1 ELAVL2 PCDHA2 IRAK3 C1orf21 PABPC4L RNF6 ZNF536 RASAL2 KCNN2 TRMT2B MAFG ZPLD1 CENPK WAC
CWC27 GRIA2 NFAT5 ZMIZ1 SFRP2 PLEKHA3 RAP1A ATP1A2 YWHAG NAA15 PPFIA1 TGFB2 CLASP2 SLC35F1 QSER1 PKP4 DUSP4 SFRP5 MAG SRD5A3 SHC4 PARP8 UNC5C UBE2R2 RB1
RBM24 PTP4A2 SYNJ1 ACTC1 PFKFB2 STAT3 SOST FARP1 ABTB2 GSE1 PSTPIP2 DLX1 LRP2BP FAM167A TRAPPC6B VAMP7 ZC3H14 NRP1 THSD7A SMARCAD1 SMAD1 KAT6A E2F7 PPP6R3 SCCPDH
TMEM39A TIMM8B NAPG USP13 ADAT2 CBLL1 ELOC SORBS1 RRN3 KDM6A SNX1 DAGLA CCNG1 FOXL2NB SPATS2L MOB1B OAZ1 ZFY SUZ12 ERO1A CHML IRS1 CACNB2 FBXL2 SORCS1
ARHGAP20 COMMD8 CNN3 ANKRD33B KAT6B EDEM1 RPS6KA3 JMY PTCH1 KCNH5 DCTN4 ATXN7L1 PRKCD NLGN1 ZBTB43 HTR2A APC AKIRIN2 FBXL17 GIMAP8 BCL11A PLEKHG3 RIC8B ANK2 TMEM182
PURA IPMK PTPN5 RBBP6 DCUN1D4 SNX30 CMPK1 FAM8A1 SLBP RAI1 LNPK BCL11B SIX3 DPYSL3 KPNA3 RAB39A CA8 SIPA1L2 FBXW11 SACS ZBTB39 SSR1 FOXP1 UBE2B ASB8
PARD6G MICU3 NEK9 CYRIB TUBB3 CALN1 RARG TULP4 SNX18 UBR5 CTNND2 TMEM97 REV3L UBQLN2 PCDH9 ZC3H6 AKAP11 PROK2 SETD7 PTPRJ HOOK3 MAB21L1 LTBP1 GABRB3 ULK1
ERP44 SPAST SH2B3 CLIC4 WDFY1 DIDO1 BMPR2 SUFU WAPL ACTN1 TSLIG3A ARRDC3 CTCF ATP13A3 FOXJ3 CREG2 STK38L AMOT DMD SBK1 TBCK EN2 TMEM26 PCGF3 RBM12
TPST2 TCF7L2 TBL1XR1 SATB1 EXT1 CELF6 KMT5B BNIP5 DNAJC3 MXI1 ADGRL2 MAP2K4 DLX6 CUL2 HIC2 RIC1 RAD23B CPEB4 ASIC1 SMAD4 GRIA3 ARHGAP17 SRRM1 HERC3 ANKRD52
AGAP2 USP6NL TNKS CLTC KCNJ12 FAT3 SLC31A1 SSTR1 SMURF1 YAP1 NEXMIF HNRNPD JPH3 C11orf58 UBE2Q1 MIMS1 ACOX1 TTC28 BACH2 SERBP1 CDH8 ENAH FBXO41 DTNA PRR14L
BPTF NAP1L1 FGF7 ELAVL3 CTNNA2 YAF2 CYP21A2 DGKI CPEB2 MAP3K13 NFIB MARCKS COMMD3-BMI1 BMI1 RAB35 KRT80 TAOK2 NOL4 VAPA ATP2B1 MED13 TRIB2 TOX3 PPP4R1 SYNCRIP
LOC100507462 HNRNPA1 YTHDC1 SNTB2 FOXP2 TMEM178B ADD3 ZC3H12D SH2D4B RUNX1T1 PPARGC1B C10orf95 HAPLN1 ROBO2 CREM PFN1 ARHGEF9 RASSF8 IQSEC1 EHF ADCYAP1 DPH6 HDAC4 ETV1 ELAC1
AGFG1 TET1 MGLL RAB11A FAM222B ZFX PLAG1 PATZ1 SOX6 UBE2G1 CLDN1 CASZ1 NR1D2 STX3 ANTXR1 ZFHX4 UBR3 STON1 MEGF9 RBM12B TET3 PCLO ZFAND5 FAM76A RAB11FIP2
RGS7BP CCSER1 COPS2 UBN1 ELL2 SMAD5 SLF2 CYP26B1 NFIA STAMBP ARHGAP5 U2SURP ZNF275 YTHDF3 CCDC6 EIF4H MBNL1 MCTS1 PHF8 AKAP5 THRB GPR85 SLC23A2 TRPS1 PDE7B
MEGF10 KLHL23 LPP PHOSPHO2-KLHL23 SOX13 SRGAP3 TNS1 RTL5 BAHD1 WWC2 DYRK1A ZFHX3 FCHSD1 WNK1 CAPRIN1 TOR1AIP2 SPRY3 ATXN3 BBX KCNN3 COX15 TNPO1 DCUN1D5 KLHL31 ANKRD50
SEPTIN11 NAV1 PLXNA4 ESRRG PHIP MNT CHST3 PDE11A SH3PXD2A BACH1 SF3B3 PTPN14

Gene list: hsa-miR-3942-5p
Link: http://www.targetscan.org/cgi-bin/targetscan/vert_70/targetscan.cgi?mirg=hsa-miR-3942-5p
